Organism: Mus musculus
Source: miEAA, GO Annotations indirect mature

microRNAs (3):
mmu-miR-24-3p, mmu-miR-7b-5p, mmu-miR-9-5p

microRNA set: positive regulation of clathrin coat assembly (GO:1905445)
